Organism: Homo sapiens
Source: DisGeNET, all sources
Class: Acquired Abnormality

Score 0.1 to 0.3 (1):
SLC5A2

Score below 0.1, mostly text-mined (93):
- ALB (albumin)
- CRP (C-reactive protein)
- DPP4 (dipeptidyl peptidase 4)
- RFC1 (replication factor C subunit 1)
- VEGFA (vascular endothelial growth factor A)
- EGF (epidermal growth factor)
- HGF (hepatocyte growth factor)
- KDR (kinase insert domain receptor)
- SPP1 (secreted phosphoprotein 1)
- RHOA (ras homolog family member A)
- AVP (arginine vasopressin)
- BDNF (brain derived neurotrophic factor)
- BMP2 (bone morphogenetic protein 2)
- CALCA (calcitonin related polypeptide alpha)
- CD34 (CD34 molecule)
- CD74 (CD74 molecule)
- CST3 (cystatin C)
- CYP2C19 (cytochrome P450 family 2 subfamily C member 19)
- EDN1 (endothelin 1)
- F2RL1 (F2R like trypsin receptor 1)
- F11 (coagulation factor XI)
- FGF2 (fibroblast growth factor 2)
- FGF8 (fibroblast growth factor 8)
- FHL2 (four and a half LIM domains 2)
- MTOR (mechanistic target of rapamycin kinase)
- GCG (glucagon)
- GDF2 (growth differentiation factor 2)
- GLP1R (glucagon like peptide 1 receptor)
- HAS3 (hyaluronan synthase 3)
- HDAC1 (histone deacetylase 1)
- HSPA1B (heat shock protein family A (Hsp70) member 1B)
- IL2 (interleukin 2)
- IL6 (interleukin 6)
- KRT14 (keratin 14)
- LBP (lipopolysaccharide binding protein)
- MIF (macrophage migration inhibitory factor)
- MMP1 (matrix metallopeptidase 1)
- MMP2 (matrix metallopeptidase 2)
- MSX1 (msh homeobox 1)
- MSX2 (msh homeobox 2)
- NEUROG1 (neurogenin 1)
- NHS (NHS actin remodeling regulator)
- NPPA (natriuretic peptide A)
- CNTN3 (contactin 3)
- PCNA (proliferating cell nuclear antigen)
- PRKCA (protein kinase C alpha)
- PRKCB (protein kinase C beta)
- PTGS2 (prostaglandin-endoperoxide synthase 2)
- PTPN11 (protein tyrosine phosphatase non-receptor type 11)
- PTPRN2 (protein tyrosine phosphatase receptor type N2)
- PTX3 (pentraxin 3)
- RARB (retinoic acid receptor beta)
- REG1A (regenerating family member 1 alpha)
- CXCL12 (C-X-C motif chemokine ligand 12)
- SLC16A1 (solute carrier family 16 member 1)
- SMS (spermine synthase)
- SNAI1 (snail family transcriptional repressor 1)
- TIMP2 (TIMP metallopeptidase inhibitor 2)
- TNFRSF1A (TNF receptor superfamily member 1A)
- VWF (von Willebrand factor)
- GATD3 (glutamine amidotransferase class 1 domain containing 3)
- NR1I2 (nuclear receptor subfamily 1 group I member 2)
- SKAP2 (src kinase associated phosphoprotein 2)
- TBX4 (T-box transcription factor 4)
- GDF15 (growth differentiation factor 15)
- PPP6R2 (protein phosphatase 6 regulatory subunit 2)
- NOS1AP (nitric oxide synthase 1 adaptor protein)
- HDAC9 (histone deacetylase 9)
- FST (follistatin)
- ADAMTS13 (ADAM metallopeptidase with thrombospondin type 1 motif 13)
- SEPHS1 (selenophosphate synthetase 1)
- ANGPTL2 (angiopoietin like 2)
- PADI4 (peptidyl arginine deiminase 4)
- PDSS1 (decaprenyl diphosphate synthase subunit 1)
- MCAT (malonyl-CoA-acyl carrier protein transacylase)
- RHOD (ras homolog family member D)
- SLC40A1 (solute carrier family 40 member 1)
- FCF1 (FCF1 rRNA-processing protein)
- SLC52A1 (solute carrier family 52 member 1)
- QRSL1 (glutaminyl-tRNA amidotransferase subunit QRSL1)
- MCPH1 (microcephalin 1)
- DHX40 (DEAH-box helicase 40)
- PEAK1 (pseudopodium enriched atypical kinase 1)
- PPP1R2C (PPP1R2 family member C)
- ANGPTL6 (angiopoietin like 6)
- PRRT2 (proline rich transmembrane protein 2)
- DIS3L2 (DIS3 like 3'-5' exoribonuclease 2)
- PTCRA (pre T cell antigen receptor alpha)
- SNAI3 (snail family transcriptional repressor 3)
- NANOS2 (nanos C2HC-type zinc finger 2)
- STING1 (stimulator of interferon response cGAMP interactor 1)
- C20orf181 (chromosome 20 putative open reading frame 181)
- GATD3B

Disease: Amputated structure (morphologic abnormality)
UMLS: C0332840
